Organism: Xenopus tropicalis
Source: Alliance of Genome Resources disease annotations
Evidence codes: IEA electronic annotation

Associated genes (1):
- dock8 (dedicator of cytokinesis 8): implicated via orthology, IEA based on DOCK8 (Hsa)

Disease: hyper IgE recurrent infection syndrome 2
A hyper IgE syndrome that has material basis in homozygous or compound heterozygous mutation in the DOCK8 gene on chromosome 9p24.
Identifier: DOID:0080594
Synonyms: autosomal recessive hyper-IgE recurrent infection syndrome 2; autosomal recessive hyper-IgE syndrome 2 with recurrent infections; COMBINED IMMUNODEFICIENCY DUE TO DOCK8 DEFICIENCY; DOCK8 DEFICIENCY; DOCK8-RELATED CONDITION; HIES2
Parent terms: is a autosomal recessive disease; is a hyper IgE syndrome
